Gene set: Negative Regulation of Leukocyte Proliferation (GO:0070664)
Species: Homo sapiens
Database: Enrichr library GO Biological Process 2026
Set type: genes annotated to a Gene Ontology biological process
Resource: http://www.geneontology.org/

Genes (9):
CRP ENPP3 GREM1 GSTP1 IL33 LILRB1 LYN PHF7 TNFAIP3
